# phagocytosis

Organism: Mus musculus
Source: Gene Ontology annotations
Aspect: biological process
Evidence codes: IBA biological aspect of ancestor; IDA direct assay; IEA electronic annotation; IGI genetic interaction; IMP mutant phenotype; ISO sequence orthology; ISS sequence or structural similarity; TAS traceable author statement

A vesicle-mediated transport process that results in the engulfment of external particulate material by phagocytes and their delivery to the lysosome. The particles are initially contained within phagocytic vacuoles (phagosomes), which then fuse with primary lysosomes to effect digestion of the particles.

Genes annotated directly (51):
- Abl1 (Abl proto-oncogene 1, non-receptor tyrosine kinase): acts upstream of or within, IMP (occurs in macrophage) PMID:22665498; IGI with Abl2 (occurs in macrophage) PMID:23100514 | involved in, IEA
- Abl2 (ABL proto-oncogene 2, non-receptor tyrosine kinase): acts upstream of or within, IMP (occurs in macrophage) PMID:22665498; IGI with Abl1 (occurs in macrophage) PMID:23100514 | involved in, IEA
- Ager (advanced glycosylation end product-specific receptor): involved in, IMP PMID:35974093; IEA; ISO
- Anxa1 (annexin A1): involved in, IMP PMID:12475898; IBA
- Anxa11 (annexin A11): involved in, IBA; IEA
- Axl (AXL receptor tyrosine kinase): acts upstream of or within, IGI with Tyro3 (occurs in Sertoli cell) PMID:19602523; IGI with Mertk (occurs in Sertoli cell) PMID:19602523 | involved in, IBA; IEA; ISO
- Bltp1 (bridge-like lipid transfer protein family member 1): involved in, ISS; ISO
- Cd302 (CD302 antigen): acts upstream of or within, ISO
- Cebpe (CCAAT/enhancer binding protein epsilon): acts upstream of or within, IMP PMID:10216107; IMP PMID:11861297
- Cfh (complement component factor h): acts upstream of or within, IDA PMID:25768663
- Coro1c (coronin, actin binding protein 1C): acts upstream of or within, TAS PMID:10461187
- Eif2ak1 (eukaryotic translation initiation factor 2 alpha kinase 1): acts upstream of or within, IMP (occurs in macrophage) PMID:17932563
- Elane (elastase, neutrophil expressed): acts upstream of or within, IMP PMID:15034066 | involved in, IBA
- Elmo1 (engulfment and cell motility 1): acts upstream of or within, IDA PMID:11595183
- Foxo3 (forkhead box O3): acts upstream of or within, IMP PMID:38232727
- Gas6 (growth arrest specific 6): involved in, ISS; IEA; ISO
- Hck (Hck proto-oncogene, Src family tyrosine kinase): acts upstream of or within, IMP PMID:8125254
- Icam5 (intercellular adhesion molecule 5, telencephalin): acts upstream of or within, IDA PMID:15452145
- Irf8 (interferon regulatory factor 8): acts upstream of or within, IMP PMID:18045875
- Itgam (integrin alpha M): involved in, IMP (occurs in neutrophil) PMID:8986723
- Jmjd6 (jumonji domain containing 6): involved in, IBA
- Knl1 (kinetochore scaffold 1): acts upstream of or within, IMP (occurs in microglial cell) PMID:31197172
- Ldlr (low density lipoprotein receptor): involved in, IDA (occurs in astrocyte; has input App; positively regulates lysosomal protein catabolic process; part of amyloid-beta clearance by cellular catabolic process) PMID:22383525
- Lep (leptin): involved in, IDA PMID:9438411; ISO; IEA
- Lepr (leptin receptor): involved in, IMP PMID:9438411
- Letmd1 (LETM1 domain containing 1): acts upstream of or within, IMP PMID:31980577
- Lrp1 (low density lipoprotein receptor-related protein 1): involved in, IBA; ISO; IEA
- Ltap1 (lipid transport auxiliary protein 1): involved in, IMP PMID:31540829; ISS; IBA; IEA
- Mertk (MER proto-oncogene tyrosine kinase): involved in, IBA; ISO; IEA
- Mesd (mesoderm development LRP chaperone): involved in, IMP PMID:27184668
- Mst1r (macrophage stimulating 1 receptor (c-met-related tyrosine kinase)): involved in, IBA
- Myd88 (myeloid differentiation primary response gene 88): involved in, IMP PMID:30883606; IEA; ISO
- Myo1g (myosin IG): acts upstream of or within, IMP (occurs in B cell) PMID:24310084
- Myo7a (myosin VIIA): acts upstream of or within, IMP PMID:12743369
- Ncf2 (neutrophil cytosolic factor 2): involved in, IEA
- Ncf4 (neutrophil cytosolic factor 4): involved in, IEA
- Nfix (nuclear factor I/X): acts upstream of or within, IMP PMID:32183151
- Ostn (osteocrin): acts upstream of or within, IMP PMID:38232727
- Pld4 (phospholipase D family member 4): acts upstream of or within, IMP (occurs in mature microglial cell) PMID:22102906 | involved in, IBA
- Prcd (photoreceptor disc component): acts upstream of or within, IMP PMID:31628458
- Slc11a1 (solute carrier family 11 (proton-coupled divalent metal ion transporters), member 1): acts upstream of or within, IMP PMID:18045875
- Slc48a1 (solute carrier family 48 (heme transporter), member 1): involved in, IMP PMID:23395172; IMP PMID:31571584
- Syt7 (synaptotagmin VII): involved in, IMP PMID:21041449
- Tafa4 (TAFA chemokine like family member 4): involved in, IDA PMID:25109685; IBA
- Ticam2 (TIR domain containing adaptor molecule 2): involved in, IMP PMID:30883606; IEA; ISO
- Trem2 (triggering receptor expressed on myeloid cells 2): involved in, IEA
- Tusc2 (tumor suppressor 2, mitochondrial calcium regulator): acts upstream of or within, IMP PMID:24042119
- Tyro3 (TYRO3 protein tyrosine kinase 3): involved in, IBA
- Unc13d (unc-13 homolog D): acts upstream of or within, IMP (occurs in macrophage; occurs in bone marrow) PMID:17420270
- Vav1 (vav guanine nucleotide exchange factor 1): acts upstream of or within, IGI with Vav3 PMID:15249579
- Washc5 (WASH complex subunit 5): acts upstream of or within, ISO PMID:30061306

Genes annotated directly: involved in, IEA; ISO (9):
Anxa3, Coro1a, Icam4, Itgax, Itgb2, Pecam1, Rab11fip2, Tlr4, Tm9sf4

Genes annotated directly: involved in, ISO (9):
Ceacam10, Ceacam11, Ceacam12, Ceacam13, Ceacam14, Cryba1, Itgb1, Itgb2l, P2ry6

Further genes annotated to more specific terms (79):
Abca1, Adgrb1, Aif1, Alox15, Arhgap12, Arhgap25, Arl8b, Becn1, Bin2, Ccr2, Cd209b, Cd36, Cdc42, Clcn2, Clcn3, Clec7a, Cln3, Colec12, Dnase2a, Fcer1g, Fcer2a, Fcgr1, Fcgr2b, Fcgr3, Fcnb,
Gsn, Gulp1, Havcr1, Hmgb1, Ifng, Ighg, Ighg1, Ighg2a, Ighg2b, Ighg2c, Ighg3, Itgav, Itgb3, Marco, Megf10, Mfge8, Msr1, Myh9, Nos2, Nr1h3, P2rx7, Pear1, Pikfyve, Pla2g5, Rab14,
Rab20, Rab34, Rab39a, Rab7, Rab7b, Rac1, Rara, Scarb1, Sh3bp1, Sirpa, Spg11, Srpx, Tgm2, Thbs1, Timd2, Timd4, Timd5, Timd6, Tmem175, Treml4, Trex1, Tub, Tulp1, Tyrobp, Vamp7,
Xkr4, Xkr6, Xkr7, Xkr8

Identifier: GO:0006909
Parent terms: is a endocytosis
Child terms with annotated genes: phagolysosome assembly (17); phagocytosis, recognition (23); phagocytosis, engulfment (46); Fc-gamma receptor signaling pathway involved in phagocytosis (4); apoptotic cell clearance (40)
